Organism: Candida parapsilosis CDC317
Source: Gene Ontology annotations
Aspect: biological process
Evidence codes: IEA electronic annotation

Genes annotated directly (3):
- GEA2 (Arf family guanine nucleotide exchange factor): acts upstream of or within, IEA
- SEC7 (Arf family guanine nucleotide exchange factor): acts upstream of or within, IEA
- CPAR2_704020 (Arf family guanine nucleotide exchange factor): acts upstream of or within, IEA

GO term: regulation of ARF protein signal transduction
Any process that modulates the frequency, rate or extent of ARF protein signal transduction.
Identifier: GO:0032012
Parent terms: is a regulation of small GTPase mediated signal transduction
Regulates: regulates ARF protein signal transduction
